Organism: Danio rerio
Source: Alliance of Genome Resources disease annotations
Evidence codes: IEA electronic annotation

Associated genes (1):
- skor2 (SKI family transcriptional corepressor 2): implicated via orthology, IEA based on SKOR2 (Hsa)

Disease: Valence-Farazi cerebellar ataxia syndrome
An autosomal recessive cerebellar ataxia characterized by hypotonia, delayed motor development with mildly delayed walking, ataxic gait, clumsiness, and cerebellar hypoplasia or dysplasia on brain imaging that has material basis in homozygous mutation in the SKOR2 gene on chromosome 18q21.
Identifier: DOID:0070721
Synonyms: VAFCAS
Parent terms: is a autosomal recessive cerebellar ataxia
